GTPase activator activity
Candida parapsilosis CDC317, Gene Ontology annotations

Binds to and increases the activity of a GTPase, an enzyme that catalyzes the hydrolysis of GTP.

Identifier: GO:0005096
Synonyms: GAP activity
Parent terms: is a enzyme activator activity; is a GTPase regulator activity
Aspect: molecular function
Evidence codes: IEA electronic annotation

Genes annotated directly (6):
- CPAR2_103020 (uncharacterized protein): enables, IEA
- CPAR2_108820 (uncharacterized protein): enables, IEA
- CPAR2_205510 (uncharacterized protein): contributes to, IEA
- NPR2 (nitrogen permease regulating protein): contributes to, IEA
- TSC2 (Tsc2p): enables, IEA
- YRB1 (Ran GTPase-binding protein): contributes to, IEA
